TWIST1 (twist family bHLH transcription factor 1)
Homo sapiens, ChEA3 tissue library, lung

Content: genes co-expressed with the factor in samples of this tissue

Co-expressed genes (300):
ARID3A SDC3 RP5-994D16.11 ENPP1 FADS3 PPM1N FBXL17 PCNX2 EFR3B RP11-334E6.2 DCUN1D3 KLLN BCDIN3D FAM110B LRRC37A KLHL30 CYCSP35 TTC39C CNKSR2 RP11-93O17.2 HMGN1P14 TIMM50 RP11-113I24.1 SYT14 MYOG
KCNJ3 BAP1 ZNF280B SULT1A1 FAM234B PRCP SLC60A2P1 SLC2A4 SLC30A7 PDGFA KXD1 GPR85 KIAA1210 ZNF268 TRIM41 SCUBE1 FGF8 LLNLF-187D8.1 GABBR2 RSRC1 ACVR2A TIAL1 USF1 FGF18 RP11-43P5.1
ERCC4 ADNP GPATCH2 MTHFD2P1 TRIM45 TRIM72 TOX4 DPF3 TNFRSF13C NR6A1 NTNG1 DPP6 RNASEH2B AC091493.1 ZSWIM1 RP11-451G4.2 GRM3 ZNF578 SSH1 UBTFL9 EMX2 WNT3 SHROOM1 PPARA NMD3
DR1 SLC4A1 SLC17A8 U2AF1L4 NKX3-1 RPGRIP1 OSBPL6 AL513523.1 AL513523.2 ZNF333 CT55 RAD52 MIR1915HG RP11-473P24.2 RALYL GPR35 HAUS5 ZNF546 AC073055.2 MARVELD3 PAK3 LRRC4C ZNF570 SUZ12P1 PCDHB1
CHST5 RP11-820K3.2 MIA2 ADH6 PIGX CACNA1A RP11-503N18.5 CNR2 SLITRK1 PAX5 FMR1 AMER3 GPLD1 BAG4 METTL16 CCNC CELF4 PPIL6 NOCT PCDHGA10 ACVR2B DAW1 ZNF100 ZNF70 FAM184B
FGF12 NLGN3 RP11-354K4.1 SLC26A4 PDE11A PGBD4 ASAP1 GRIN2A RBM22P2 MEMO1 CPEB1 NOG COMMD4 RSKR GCNT4 SERAC1 SRGAP2B PTGIR BPNT1 RP4-569D19.5 EEF1A1P31 AC000367.1 CACNG2 RP3-455H14.1 MOGAT3
NOX4 AHDC1 ZNF652 CADPS TRIM59 TRPM4 KPNB1 LYPD4 SEC63P2 MDGA2 MRPS23 CTD-2299E8.1 NEK8 ANKRD13D DCLRE1C PLD5 RP11-703I16.3 NEUROD1 CTD-2369P2.10 SLC25A48 KANK1 GSTM3 WIPF3 SPATA17 PITX1
PLEKHA3 H2BC26 RNF150 SHOX BTBD9 C10orf67 KBTBD7 OR5H1 MED19 ZC2HC1C OR8B7P COA6 HSP90AB7P RAD51C SPATA4 CDH4 ANKS1B ZNF66 RPS3AP46 PRLHR ZNHIT1 WDR36 HTATSF1P1 AC083899.1 MARVELD2
RP11-480O10.2 GCM1 ELAVL3 DNASE1 SENP2 ZNF414 ATP7A RNF215 GDF6 ABC9-43961700F1.1 ATP5F1A SLC3A1 PCDH9 RHD CLDN11 ZDHHC2 BROX SRCIN1 CAMK2B GDPGP1 OR4A4P SP9 COMP PARD6B C1DP3
KRTAP6-3 FAM76A CTSLP2 RAD54L2 ABC7-42418200C9.1 PCDHGB6 METTL9 THRB GBP1P1 VDAC1P8 AGGF1P7 RP11-54P19.1 PDZD7 AC013470.6 AC073072.6 FAM124A MIX23 CEP41 CICP11 CDKL1 RP1-34L19.1 HDHD3 MTHFD2P6 KIF3B S1PR3
SNAPC3 RP11-484L7.1 OR10J5 RNF122 PRRT3 TTLL5 ZSCAN4 MIMS1 ZNF778 TIPE1 ELOVL6 CD47 MON1B OR4E1 ROR1 CDKAL1 CNOT9 GDF11 GOLGA6L17P LPIN3 CICP20 SLC29A4 USP49 METTL2A AMMECR1
RP11-535N6.2 KLHL34 OSR1 PLAG1 OR5B19P SPMIP5 SIX3 RP11-314A15.3 SLC35F1 MIGA1 RP11-613E4.5 ASNSP3 RBFOX3 CACNG7 DBN1 INTS6 SFI1 BEND3 ICA1L CELF5 ZNF527 VN1R36P LTB4R PIAS2 RP11-532L16.1
